Organism: Homo sapiens
Source: TransmiR v3, ChIP-seq

Level 1: binding at a predicted promoter (1):
hsa-mir-5087

Level 2: binding at a promoter supported by high-throughput data (1):
- hsa-mir-4485

Transcription factor: ELL (elongation factor for RNA polymerase II)
